# abnormal b lymphocyte antigen presentation

Organism: Mus musculus (genes given as human orthologs)
Source: Harmonizome dataset MPO Gene-Phenotype Associations
Set type: phenotype
Association: gene-phenotype associations from phenotyping studies of knockout mice
Measurement: association by various assays depending on phenotype

anomaly in the ability of B lymphocyte to process and/or present antigen (Mammalian Phenotype Ontology, MP_0002453)

Genes (23):
CD74, CIITA, CSF2, CTSS, HLA-DMA, HLA-DOA, HLA-DQA1, HLA-DQB1, IFNG, IL10, IL2, LYN, MARCHF1, NUP98, PRKDC, RAG1, RFX5, STAT1, STAT2, STAT6, TIRAP, TLR4, UNC93B1

Link: http://www.informatics.jax.org/searches/Phat.cgi?id=MP:0002453
